# Ostm1

Organism: Mus musculus
Source: miEAA, NPInter mature

microRNAs (9):
- mmu-miR-1904
- mmu-miR-194-5p
- mmu-miR-199a-3p
- mmu-miR-199b-3p
- mmu-miR-547-3p
- mmu-miR-669n
- mmu-miR-687
- mmu-miR-692
- mmu-miR-875-3p
